Relations of Homo sapiens IL27 in curated interaction databases, through Pathway Commons

IL27 interacts with CRLF1 (IntAct) [PMID 19933857]; EBI3 (IntAct/DIP/BioGRID) [PMID 12121660, 20974977]; IL27RA (BioGRID/HPRD) [PMID 12121660]; S100P (BioGRID) [PMID 36233301]; WIF1 (BioGRID) [PMID 33961781].